Gene set: Myeloid leukemia, acute
Species: Homo sapiens
Database: Enrichr library PheWeb 2019
Set type: genes mapped to variants associated with a trait
Resource: http://pheweb.sph.umich.edu/

Genes (20):
- CT47A1 (cancer/testis antigen family 47 member A1)
- CT47B1 (cancer/testis antigen family 47 member B1)
- DSC3 (desmocollin 3)
- E2F7 (E2F transcription factor 7)
- EHMT1 (euchromatic histone lysine methyltransferase 1)
- ENC1 (ectodermal-neural cortex 1)
- GPC5 (glypican 5)
- HAAO (3-hydroxyanthranilate 3,4-dioxygenase)
- IGLV2-33 (immunoglobulin lambda variable 2-33 (non-functional))
- LRRTM4 (leucine rich repeat transmembrane neuronal 4)
- MED10 (mediator complex subunit 10)
- METTL16 (methyltransferase 16, RNA N6-adenosine)
- MSRA (methionine sulfoxide reductase A)
- OR8B4 (olfactory receptor family 8 subfamily B member 4)
- POU3F3 (POU class 3 homeobox 3)
- PRAME (PRAME nuclear receptor transcriptional regulator)
- PRAME-AS (PRAME antisense RNA)
- SLITRK5 (SLIT and NTRK like family member 5)
- SYT4 (synaptotagmin 4)
- TTC23 (tetratricopeptide repeat domain 23)
